# neutral amino acid transport

Organism: Arabidopsis thaliana
Source: Gene Ontology annotations
Aspect: biological process
Evidence codes: IBA biological aspect of ancestor; IDA direct assay; IEA electronic annotation

The directed movement of neutral amino acids, amino acids with no net charge, into, out of or within a cell, or between cells, by means of some agent such as a transporter or pore.

Genes annotated directly (9):
- AAP2 (amino acid permease 2): acts upstream of or within, IDA PMID:7608199
- ANT1 (aromatic and neutral transporter 1): involved in, IEA
- AAP8 (amino acid permease 8): involved in, IBA
- AT5G65990 (Transmembrane amino acid transporter family protein): involved in, IDA PMID:27925655; IBA
- AAP4 (amino acid permease 4): involved in, IEA
- AT4G38250 (Transmembrane amino acid transporter family protein): involved in, IDA PMID:27925655; IBA
- AAP1 (amino acid permease 1): involved in, IBA
- AT2G42005 (Transmembrane amino acid transporter family protein): involved in, IDA PMID:27925655; IBA
- AAP6 (amino acid permease 6): involved in, IBA

Further genes annotated to more specific terms (13):
AAT1, AT3G01760, AT5G40670, BAT1, CAT8, GDU1, PROT1, PROT2, ProT3, UMAMIT11, UMAMIT14, UMAMIT28, UMAMIT29

Identifier: GO:0015804
Parent terms: is a amino acid transport
Child terms with annotated genes: L-glutamine transport (8); L-cystine transport (1); proline transport (3); valine transport (1); alanine transport (3); serine transport (1)
